Gene set: synaptic vesicle
Organism: Homo sapiens
Source: Harmonizome dataset GO Cellular Component Annotations 2015
Set type: cellular component
A secretory organelle, some 50 nm in diameter, of presynaptic nerve terminals; accumulates in high concentrations of neurotransmitters and secretes these into the synaptic cleft by fusion with the 'active zone' of the presynaptic plasma membrane. (Gene Ontology, GO_0008021)
Link: http://amigo.geneontology.org/amigo/term/GO:0008021

Genes (89):
- SNCA (synuclein alpha)
- RAB8B (RAB8B, member RAS oncogene family)
- RAB5A (RAB5A, member RAS oncogene family)
- COPS5 (COP9 signalosome subunit 5)
- CLN3 (CLN3 lysosomal/endosomal transmembrane protein, battenin)
- SYPL1 (synaptophysin like 1)
- STX19 (syntaxin 19)
- SLC30A3 (solute carrier family 30 member 3)
- APBA1 (amyloid beta precursor protein binding family A member 1)
- STX11 (syntaxin 11)
- RAB3B (RAB3B, member RAS oncogene family)
- PPT1 (palmitoyl-protein thioesterase 1)
- SYNGR3 (synaptogyrin 3)
- VAMP1 (vesicle associated membrane protein 1)
- STX4 (syntaxin 4)
- STX1A (syntaxin 1A)
- TOR1A (torsin family 1 member A)
- TH (tyrosine hydroxylase)
- TPRG1L (tumor protein p63 regulated 1 like)
- GRIA2 (glutamate ionotropic receptor AMPA type subunit 2)
- RABAC1 (Rab acceptor 1)
- SYP (synaptophysin)
- STX3 (syntaxin 3)
- VTI1B (vesicle transport through interaction with t-SNAREs 1B)
- MT3 (metallothionein 3)
- SPHK1 (sphingosine kinase 1)
- SNCAIP (synuclein alpha interacting protein)
- HCRT (hypocretin neuropeptide precursor)
- SV2A (synaptic vesicle glycoprotein 2A)
- CLCN3 (Cl-/H+ antiporter 3)
- SYN1 (synapsin I)
- DNAJC5 (DnaJ heat shock protein family (Hsp40) member C5)
- SYT1 (synaptotagmin 1)
- CADM1 (cell adhesion molecule 1)
- COPS4 (COP9 signalosome subunit 4)
- STX1B (syntaxin 1B)
- PCLO (piccolo presynaptic cytomatrix protein)
- SV2C (synaptic vesicle glycoprotein 2C)
- MME (membrane metalloendopeptidase)
- SYN3 (synapsin III)
- VAMP5 (vesicle associated membrane protein 5)
- SYT11 (synaptotagmin 11)
- TRAPPC4 (trafficking protein particle complex subunit 4)
- STXBP5 (syntaxin binding protein 5)
- BRSK1 (BR serine/threonine kinase 1)
- SLC6A17 (solute carrier family 6 member 17)
- RAB3A (RAB3A, member RAS oncogene family)
- HAP1 (huntingtin associated protein 1)
- CTTNBP2 (cortactin binding protein 2)
- AMPH (amphiphysin)
- SLC18A2 (solute carrier family 18 member A2)
- RAB3D (RAB3D, member RAS oncogene family)
- DMXL2 (Dmx like 2)
- BDNF (brain derived neurotrophic factor)
- RAB8A (RAB8A, member RAS oncogene family)
- GRIA1 (glutamate ionotropic receptor AMPA type subunit 1)
- RAB3C (RAB3C, member RAS oncogene family)
- RAB11B (RAB11B, member RAS oncogene family)
- CDK16 (cyclin dependent kinase 16)
- VTI1A (vesicle transport through interaction with t-SNAREs 1A)
- SNAPIN (SNAP associated protein)
- MTMR2 (myotubularin related protein 2)
- SEPTIN6 (septin 6)
- LGI3 (leucine rich repeat LGI family member 3)
- ATP6V0D1 (ATPase H+ transporting V0 subunit d1)
- DLG4 (discs large MAGUK scaffold protein 4)
- STON2 (stonin 2)
- SYTL4 (synaptotagmin like 4)
- SVOP (SV2 related protein)
- GIPC1 (GIPC PDZ domain containing family member 1)
- SLC2A8 (solute carrier family 2 member 8)
- GRIN1 (glutamate ionotropic receptor NMDA type subunit 1)
- GRIN2B (glutamate ionotropic receptor NMDA type subunit 2B)
- SYPL2 (synaptophysin like 2)
- STX2 (syntaxin 2)
- SV2B (synaptic vesicle glycoprotein 2B)
- SEPTIN5 (septin 5)
- VAMP2 (vesicle associated membrane protein 2)
- SLC40A1 (solute carrier family 40 member 1)
- BIN1 (bridging integrator 1)
- GRIN2A (glutamate ionotropic receptor NMDA type subunit 2A)
- MFF (mitochondrial fission factor)
- DOC2B (double C2 domain beta)
- SYT17 (synaptotagmin 17)
- TRIM9 (tripartite motif containing 9)
- VAMP3 (vesicle associated membrane protein 3)
- KCNK9 (potassium two pore domain channel subfamily K member 9)
- DDC (dopa decarboxylase)
- RPH3A (rabphilin 3A)
